# trimethyllysine dioxygenase activity

Organism: Candida parapsilosis CDC317
Source: Gene Ontology annotations
Aspect: molecular function
Evidence codes: IEA electronic annotation

Catalysis of the reaction: 2-oxoglutarate + N(6),N(6),N(6)-trimethyl-L-lysine + O2 = 3-hydroxy-N(6),N(6),N(6)-trimethyl-L-lysine + CO2 + succinate.

Genes annotated directly (1):
- CPAR2_101360 (uncharacterized protein): enables, IEA

Identifier: GO:0050353
Parent terms: is a 2-oxoglutarate-dependent dioxygenase activity
